GO term: SLAC complex
Species: Saccharomyces cerevisiae S288C
Database: Gene Ontology annotations
Description: A protein complex that regulates Arp2/3 complex-mediated actin nucleation.
Identifier: GO:0140224
Parent terms: is a protein-containing complex
Aspect: cellular component
Evidence codes: IDA direct assay; IPI physical interaction

Genes annotated directly (2):
- LAS17 (actin-binding protein LAS17): part of, IPI PMID:11950888; IDA PMID:22973053; IPI with SLA1 PMID:22973053
- SLA1 (cytoskeletal protein-binding protein SLA1): part of, IPI PMID:11950888; IDA PMID:22973053; IPI with LAS17 PMID:22973053
